Organism: Homo sapiens
Source: Rat Genome Database disease ontology annotations
Evidence codes: IAGP association of genotype and phenotype

Genes annotated directly (1):
- CFH (complement factor H): IAGP PMID:22491393 | susceptibility, IAGP PMID:18936151

Further genes annotated to more specific terms (2):
EFEMP1 PRPH2

Disease: retinal drusen
Colloid or hyaline bodies lying beneath the retinal pigment epithelium. They may occur either secondary to changes in the choroid that affect the pigment epithelium or as an autosomal dominant disorder of the retinal pigment epithelium.
Identifier: DOID:2569
Parent terms: is a degeneration of macula and posterior pole; is a retinal degeneration
Child terms with annotated genes: Doyne honeycomb retinal dystrophy (2); basal laminar drusen (1); Radial Drusen, Autosomal Dominant (2)
